Organism: Homo sapiens
Source: Rat Genome Database Pathway Ontology annotations
Evidence codes: EXP inferred from experiment

Genes annotated directly: EXP from SMPDB (18):
- DDC (dopa decarboxylase)
- AOC1 (amine oxidase copper containing 1)
- HPD (4-hydroxyphenylpyruvate dioxygenase)
- DBH (dopamine beta-hydroxylase)
- COMT (catechol-O-methyltransferase)
- HAAO (3-hydroxyanthranilate 3,4-dioxygenase)
- DCT (dopachrome tautomerase)
- TYR (tyrosinase)
- PNMT (phenylethanolamine N-methyltransferase)
- TAT (tyrosine aminotransferase)
- MAOA (monoamine oxidase A)
- FAH (fumarylacetoacetate hydrolase)
- GSTZ1 (glutathione S-transferase zeta 1)
- HGD (homogentisate 1,2-dioxygenase)
- ADH1A (alcohol dehydrogenase 1A (class I), alpha polypeptide)
- ALDH3A1 (aldehyde dehydrogenase 3 family member A1)
- GOT1 (glutamic-oxaloacetic transaminase 1)
- MIF (macrophage migration inhibitory factor)

Pathway: alkaptonuria pathway
An autosomal recessive condition resulting from alterations in the metabolism of phenylalanine and tyrosine.
Identifier: PW:0002277
Synonyms: alkaptonuria disease pathway
Parent terms: is a inborn error of amino acid metabolism pathway
